GO term: octanol dehydrogenase (NAD+) activity
Species: Homo sapiens
Database: Gene Ontology annotations
Description: Catalysis of the reaction: 1-octanol + NAD+ = 1-octanal + H+ + NADH.
Identifier: GO:0004552
Parent terms: is a alcohol dehydrogenase (NAD+) activity
Aspect: molecular function
Evidence codes: IDA direct assay

Genes annotated directly (1):
- ADH1B (alcohol dehydrogenase 1B (class I), beta polypeptide): enables, IDA PMID:3676282
